microRNA set: CYSLTR2
Species: Homo sapiens
Database: miEAA, NPInter mature

microRNAs (14):
hsa-miR-629-3p, hsa-miR-607, hsa-miR-138-1-3p, hsa-miR-1323, hsa-miR-138-2-3p, hsa-miR-3122, hsa-miR-578, hsa-miR-146a-3p, hsa-miR-500a-3p, hsa-miR-365a-3p, hsa-miR-2117, hsa-miR-505-3p, hsa-miR-4297, hsa-miR-4277
